Organism: Mus musculus
Source: Mouse Genome Informatics, Mammalian Phenotype annotations of single-gene genotypes

Genes whose perturbation gives this phenotype (57):
- Ucp3 (uncoupling protein 3 (mitochondrial, proton carrier)): Ucp3<tm1Lowl>/Ucp3<tm1Lowl> PMID:11274222
- Mrps12 (mitochondrial ribosomal protein S12): Mrps12<em1.2Afi>/Mrps12<em1.2Afi> PMID:31721250; Mrps12<em2.2Afi>/Mrps12<em2.2Afi> PMID:31721250
- Slc16a13 (solute carrier family 16 (monocarboxylic acid transporters), member 13): Slc16a13<em1Tac>/Slc16a13<em1Tac> PMID:34211098
- Prdx5 (peroxiredoxin 5): Prdx5<tm1.1(KOMP)Vlcg>/Prdx5<tm1.1(KOMP)Vlcg> PMID:30044981
- Mrpl22 (mitochondrial ribosomal protein L22): Mrpl22<tm1b(KOMP)Mbp>/Mrpl22<tm1b(KOMP)Mbp> PMID:32376682
- Ndufs4 (NADH:ubiquinone oxidoreductase core subunit S4): Ndufs4<tm1.1Rpa>/Ndufs4<tm1.1Rpa> PMID:18396137; Ndufs4<tm1.1Rpa>/Ndufs4<tm1.1Rpa> PMID:23702311
- Dguok (deoxyguanosine kinase): Dguok<tm1.1Anka>/Dguok<tm1.1Anka> PMID:31127938
- Cdk5rap1 (CDK5 regulatory subunit associated protein 1): Cdk5rap1<tm1.2Tomik>/Cdk5rap1<tm1.2Tomik> PMID:25738458
- Pon3 (paraoxonase 3): Pon3<tm1Dmsh>/Pon3<tm1Dmsh> PMID:25477283
- Lclat1 (lysocardiolipin acyltransferase 1): Lclat1<tm1Yugs>/Lclat1<tm1Yugs> PMID:20674860
- Mrps22 (mitochondrial ribosomal protein S22): Mrps22<tm1.1(KOMP)Vlcg>/Mrps22<tm1.1(KOMP)Vlcg> PMID:32376682
- Camkmt (calmodulin-lysine N-methyltransferase): Camkmt<tm1Rpav>/Camkmt<tm1Rpav> PMID:26247364
- Dnajc15 (DnaJ heat shock protein family (Hsp40) member C15): Dnajc15<Gt(RRN226)Byg>/Dnajc15<Gt(RRN226)Byg> PMID:23530063
- Kcna1 (potassium voltage-gated channel, shaker-related subfamily, member 1): Kcna1<tm1Tem>/Kcna1<tm1Tem> PMID:24270080
- Tmprss12 (transmembrane (C-terminal) protease, serine 12): Tmprss12<em1Huizh>/Tmprss12<em1Huizh> PMID:35547804
- Mterf2 (mitochondrial transcription termination factor 2): Mterf2<Gt(OST453159)Lex>/Mterf2<Gt(OST453159)Lex> PMID:19490905
- Ide (insulin degrading enzyme): Ide<tm1a(EUCOMM)Wtsi>/Ide<tm1a(EUCOMM)Wtsi> PMID:30807788
- Tfam (transcription factor A, mitochondrial): Tfam<tm1.1Lrsn>/Tfam<tm1.1Lrsn> PMID:11259653
- Mtg1 (mitochondrial ribosome-associated GTPase 1): Mtg1<em1Ywxu>/Mtg1<em1Ywxu> PMID:30707992
- Sco2 (SCO2 cytochrome c oxidase assembly protein): Sco2<tm2.1Easc>/Sco2<tm2.1Easc> PMID:19837698; Sco2<tm1.1Easc>/Sco2<tm2.1Easc> PMID:19837698
- Slc25a48 (solute carrier family 25, member 48): Slc25a48<em1(IMPC)J>/Slc25a48<em1(IMPC)J> PMID:39111307
- Mrpl3 (mitochondrial ribosomal protein L3): Mrpl3<em1(IMPC)J>/Mrpl3<em1(IMPC)J> PMID:32376682
- Hspd1 (heat shock protein 1 (chaperonin)): Hspd1<Gt(OST171441)Lex>/Hspd1<+> PMID:23466696
- Hacd2 (3-hydroxyacyl-CoA dehydratase 2): Hacd2<tm1a(EUCOMM)Hmgu>/Hacd2<tm1a(EUCOMM)Hmgu> PMID:36693621; Hacd2<tm1b(EUCOMM)Hmgu>/Hacd2<tm1b(EUCOMM)Hmgu> PMID:36693621
- Mff (mitochondrial fission factor): Mff<Gt(AZ0438)Wtsi>/Mff<Gt(AZ0438)Wtsi> PMID:33476744
- Prss55 (serine protease 55): Prss55<em1Huizh>/Prss55<em1Huizh> PMID:33417308
- Hoxa11os (homeobox A11, opposite strand): Hoxa11os<em1Kaf>/Hoxa11os<em1Kaf> PMID:37494932
- Pdss2 (prenyl (solanesyl) diphosphate synthase, subunit 2): Pdss2<kd>/Pdss2<kd> PMID:23150520; Pdss2<kd>/Pdss2<kd> PMID:18437205
- Ptcd2 (pentatricopeptide repeat domain 2): Ptcd2<Gt(RRF537)Byg>/Ptcd2<Gt(RRF537)Byg> PMID:18729827
- mt-Co1 (cytochrome c oxidase I, mitochondrial): mt-Co1<m1Jiha> PMID:16449238
- Tk2 (thymidine kinase 2, mitochondrial): Tk2<tm1Mihi>/Tk2<tm1Mihi> PMID:18467430
- mt-Nd6 (NADH dehydrogenase 6, mitochondrial): mt-Nd6<m1Dwa> PMID:18276892; mt-Nd6<m2Jiha> PMID:20674568
- Tppp2 (tubulin polymerization-promoting protein family member 2): Tppp2<em1Nju>/Tppp2<em1Nju> PMID:30680919
- Zfp106 (zinc finger protein 106): Zfp106<tm1a(KOMP)Wtsi>/Zfp106<tm1a(KOMP)Wtsi> PMID:26604141
- Pink1 (PTEN induced putative kinase 1): Pink1<tm1Lex>/Pink1<tm1Lex> PMID:19285945; Pink1<tm1Aub>/Pink1<tm1Aub> PMID:19492057
- Dnm1l (dynamin 1-like): Dnm1l<Py>/Dnm1l<+> PMID:20585624
- Coq9 (coenzyme Q9): Coq9<tm1.1Lcl>/Coq9<tm1.1Lcl> PMID:23255162
- Polg (polymerase (DNA directed), gamma): Polg<tm1.1Lrsn>/Polg<tm1.1Lrsn> PMID:15164064
- Thra (thyroid hormone receptor alpha): Thra<tm1.1Fcas>/Thra<tm1.1Fcas> PMID:21914860
- Tspo (translocator protein): Tspo<tm1.1Guwu>/Tspo<tm1.1Guwu> PMID:25406832
- Mrpl44 (mitochondrial ribosomal protein L44): Mrpl44<em1(IMPC)J>/Mrpl44<em1(IMPC)J> PMID:32376682
- Ndufaf2 (NADH:ubiquinone oxidoreductase complex assembly factor 2): Ndufaf2<tm1.1Itl>/Ndufaf2<tm1.1Itl> PMID:23702311
- Chchd4 (coiled-coil-helix-coiled-coil-helix domain containing 4): Chchd4<Gt(IST11943B12)Tigm>/Chchd4<Gt(IST11943B12)Tigm> PMID:26004228
- Gamt (guanidinoacetate methyltransferase): Gamt<tm1Isb>/Gamt<tm1Isb> PMID:15028668
- Atpaf1 (ATP synthase mitochondrial F1 complex assembly factor 1): Atpaf1<em1Cya>/Atpaf1<em1Cya> PMID:34375736
- Immt (inner membrane protein, mitochondrial): Immt<Gt(AW0256)Wtsi>/Immt<+> PMID:36974636
- Lmna (lamin A): Lmna<Gt(S7-1F1)Sor>/Lmna<Gt(S7-1F1)Sor> PMID:21818413
- Mtfr1 (mitochondrial fission regulator 1): Mtfr1<Gt(OST6261)Lex>/Mtfr1<Gt(OST6261)Lex> PMID:20568109
- Noa1 (nitric oxide associated 1): Noa1<tm1Tze>/Noa1<tm1Tze> PMID:21118999
- Afg3l2 (AFG3-like AAA ATPase 2): Afg3l2<Emv66>/Afg3l2<+> PMID:19625515
- Mrps18c (mitochondrial ribosomal protein S18C): Mrps18c<tm1.1(KOMP)Vlcg>/Mrps18c<tm1.1(KOMP)Vlcg> PMID:32376682
- Tgm2 (transglutaminase 2, C polypeptide): Tgm2<tm1Gml>/Tgm2<tm1Gml> PMID:16528383
- Mrps34 (mitochondrial ribosomal protein S34): Mrps34<m1Anu>/Mrps34<m1Anu> PMID:25816300
- Wdr45 (WD repeat domain 45): Wdr45<em1Wrst>/Wdr45<em1Wrst> PMID:34043061; Wdr45<em1Wrst>/Y PMID:34043061
- Cisd1 (CDGSH iron sulfur domain 1): Cisd1<Gt(OST205742)Lex>/Cisd1<Gt(OST205742)Lex> PMID:17376863
- Cox17 (cytochrome c oxidase assembly protein 17, copper chaperone): Cox17<tm1Kako>/Cox17<tm1Kako> PMID:12370308
- Fmc1 (formation of mitochondrial complex V assembly factor 1): Fmc1<em1Aitn>/Fmc1<em1Aitn> PMID:29371327; Fmc1<em1Aitn>/Fmc1<+> PMID:29371327

Phenotype: abnormal mitochondrial ATP synthesis coupled electron transport
anomaly in the transfer of electrons through a series of electron donors and acceptors, generating energy that is ultimately used for synthesis of ATP, as it occurs in the mitochondrial inner membrane and mediated by multisubunit enzyme complexes known as complex I-IV
Identifier: MP:0010956
Parent terms: is a abnormal respiratory electron transport chain; is a abnormal oxidative phosphorylation
